# KDM5B (lysine demethylase 5B)

Organism: Homo sapiens
Source: ChEA3 tissue library, upper GI
Content: genes co-expressed with the factor in samples of this tissue

Co-expressed genes (300):
RPS4XP18, ACTBP11, RPL5P10, EEF1A1P1, GAPDHP63, MAGED1, OR7E59P, CLEC4GP1, PNPLA8, MRGPRX2, NLRP14, OTP, CRISP1, GAD2, HNRNPCL1, RP11-252O18.3, RPS17P14, PDCL3P5, ANKRD34C, LRTM2, RP11-35D5.4, AC000081.2, RP11-407N8.4, RP11-667M19.9, RP11-83M16.4,
FAM124B, RPS20P21, FDPSP3, RP11-631M21.7, RPL31P2, ANKRD30BP1, RP11-240B13.2, PEX11G, RP11-934B9.3, RP1-159A19.3, FBXO10, RP11-501C14.9, FBXO11, SLC6A17, MRGPRX1, RPS3AP29, MROH8, RP11-71H17.1, SUMO1P1, MTCO1P15, MEMO1P3, SGO1P2, RP11-298A10.1, NYAP1, PPIG,
LEFTY2, FAM89B, LGI3, RP3-466I7.1, CYP3A51P, RP11-255M6.1, NIFKP7, PRKXP1, RP11-435F17.1, DERL2, PAQR9, KRT17P7, CA4, PLD1, GJA4, BOD1L1, RP11-128B16.5, RPL5P27, IFT27, PAPOLG, PDCL3P6, MFNG, AC013429.4, RPL21P32, PCDH12,
SCYL2, LCA5L, KRT18P36, SLC5A4P1, RP11-709P2.1, CDC42, GP6, LCN15, TSPAN2, APLN, ARCN1, SINHCAF, BTNL9, KBTBD11, RP11-397E7.1, RP11-693N9.2, LDLRAP1, ZBTB18, ZPBP, TNFSF10, PTH2R, CR848007.5, ADSS1, CR769776.3, SF3B1,
UCHL5, CDH5, PRR29, CROCCP4, NXF3, GPBP1L1, CACNG3, SHANK2, RNF111, AC002400.1, DCLRE1A, AC005094.2, PHLDB2, OSBP, FAM8A1, BRD10, ZNF394, INSYN2B, GLP1R, APMAP, C3orf49, BNIP3P5, ZFR, ACAD9, KCNAB2,
NPM1P50, TOP2B, MACROH2A2, RP11-561N12.1, AC004987.9, H1-0, ERAL1, PRND, RP11-637O19.3, TENT4B, RP13-565O16.2, KCNH3, RBMX2P3, KLHL4, LRRC2, RALB, LAMB4, PTER, FRG1DP, KDR, PPP1R3F, RP1-144C9.2, NUP133, UBL5P2, ATP2B3,
IQCB2P, ZNF311, ZBTB11, ATG16L1, CEACAM21, COX7CP1, KRTAP4-16, PRKAR1A, RP1-28C20.1, RP11-94D20.1, EFCAB14, PTBP3, STAMBP, RB1, STH, CHRNA1, NAA35, ELAVL2, HNRNPH1, PALM3, ZSCAN12P1, RPS4XP14, CNMD, HSDL1, TP53I11,
SIRPB2, AC013470.6, TRIR, CTD-2623N2.3, MYH1, TBX4, LY6H, GREM2, RPSA, MED26, FBXL3, CDK16, SRPK1, SHISAL2B, CELSR3, EED, RPL29P24, ASB13, LRP6, DLG2, FABP6, DTX1, RP11-124G5.1, SNX17, ERC1,
KRT17P5, AC079753.4, CBLN3, KRT17P4, KLF7, AC007279.2, RBM45, CPNE4, ZNF24, NFRKB, MAP7D2, TOP3BP1, CTD-2061E19.1, DRC10, GPIHBP1, SOX18, ADD3, AP000580.1, ASCC3, CRYBG3, CASKIN2, EEF1DP1, SLC12A8, GIT2, SWAP70,
FARP2, ZBTB2, RP11-355K23B.1, MTCO3P19, ZXDA, TP73, ANKEF1, HOXD8, HSPD1P11, KRTAP4-1, NALF2, APLP2, RP11-475I24.1, TBK1, SPDYE16, JDP2, AP000705.8, ENPP6, RP11-411B10.4, G3BP1, RPS6KA2, NPM1P2, ERBIN, PAX4, SUPT5H,
NRADDP, ZNF804B, CARD10, LRRC8D, INTS12, AC007387.2, ATMIN, NT5C2, ZFP91-CNTF, UBL4A, TMTC4, YES1P1, ZFAND4, PDP1, VPS41, ACTG1P21, NFU1P2, EPB41L1, SLC8A2, EEF1G, CTNND1, HORMAD1, C5orf15, XPOT, EDARADD,
HNRNPA1P55, TOP3B, YES1, TEK, DHRSX, CDC42EP4, CHEK2P2, MED1, HMSD, PPP2CA, TP63, CYP4F62P, ARHGEF3, TAS2R10, KMT2A, OMA1, RP11-471L13.3, RAI14, GLRA3, AC104304.4, FAM120A, CLDN5, ILDR2, AMD1P1, LYARP1
